Relations of Homo sapiens FHDC1 in curated interaction databases, through Pathway Commons

FHDC1 interacts with EEF1D (IntAct/BioGRID) [PMID 30021884]; EEF1G (IntAct/BioGRID) [PMID 30021884]; VIRMA (BioGRID) [PMID 29507755].